Organism: Homo sapiens
Source: Harmonizome dataset WikiPathways Pathways 2024
Set type: pathway
Association: protein-pathway associations from curated pathways
Measurement: association by literature curation

Genes (13):
- BMP1 (bone morphogenetic protein 1)
- DKK1 (dickkopf Wnt signaling pathway inhibitor 1)
- DKK4 (dickkopf Wnt signaling pathway inhibitor 4)
- EDA (ectodysplasin A)
- EDAR (ectodysplasin A receptor)
- EDARADD (EDAR associated via death domain)
- GLI1 (GLI family zinc finger 1)
- LTB (lymphotoxin beta)
- PTCH1 (patched 1)
- RELB (RELB proto-oncogene, NF-kB subunit)
- SHH (sonic hedgehog signaling molecule)
- SOSTDC1 (sclerostin domain containing 1)
- WNT3 (Wnt family member 3)

Gene set: EDA signaling in hair follicle development
Link: https://www.wikipathways.org/pathways/WP3930.html
